GO term: response to selenite ion
Species: Escherichia coli K-12
Database: Gene Ontology annotations
Description: Any process that results in a change in state or activity of a cell or an organism (in terms of movement, secretion, enzyme production, gene expression, etc.) as a result of a selenite ion stimulus.
Identifier: GO:0072714
Parent terms: is a response to oxygen-containing compound
Aspect: biological process
Evidence codes: IEP expression pattern

Genes annotated directly (1):
- tsgA (putative transporter TsgA): acts upstream of or within, IEP PMID:11055951
